microRNA set: KDM4A
Species: Homo sapiens
Database: miEAA, TransmiR Transcription factors precursor

microRNAs (212):
hsa-mir-6079, hsa-mir-6822, hsa-mir-548av, hsa-mir-5682, hsa-mir-3620, hsa-mir-3137, hsa-mir-153-1, hsa-mir-4453, hsa-mir-3150a, hsa-mir-6752, hsa-mir-4657, hsa-mir-579, hsa-mir-4687, hsa-mir-4671, hsa-mir-567, hsa-mir-4660, hsa-mir-7978, hsa-mir-4504, hsa-mir-12136, hsa-mir-4727, hsa-mir-562, hsa-mir-8064, hsa-mir-4485, hsa-mir-5000, hsa-mir-6864,
hsa-mir-3146, hsa-mir-4782, hsa-mir-576, hsa-mir-2909, hsa-mir-4470, hsa-mir-10396a, hsa-mir-1255b-2, hsa-mir-1178, hsa-mir-6774, hsa-mir-4473, hsa-mir-3151, hsa-mir-4744, hsa-mir-7161, hsa-mir-6862-1, hsa-mir-9-3, hsa-mir-4519, hsa-mir-762, hsa-mir-6502, hsa-mir-7155, hsa-mir-342, hsa-mir-4757, hsa-mir-4642, hsa-mir-6854, hsa-mir-4474, hsa-mir-922,
hsa-mir-5003, hsa-mir-548aq, hsa-mir-4257, hsa-mir-5687, hsa-mir-6740, hsa-mir-27b, hsa-mir-553, hsa-mir-548b, hsa-mir-4320, hsa-mir-1233-2, hsa-mir-1266, hsa-mir-3936, hsa-mir-3126, hsa-mir-24-1, hsa-mir-4801, hsa-mir-335, hsa-mir-6810, hsa-mir-6812, hsa-mir-4448, hsa-mir-3648-2, hsa-mir-3158-1, hsa-mir-1302-3, hsa-mir-6081, hsa-mir-3200, hsa-mir-3665,
hsa-mir-3180-1, hsa-mir-4281, hsa-mir-760, hsa-mir-4439, hsa-mir-618, hsa-mir-578, hsa-mir-7973-2, hsa-mir-3163, hsa-mir-3611, hsa-mir-34c, hsa-mir-198, hsa-mir-6070, hsa-mir-2278, hsa-mir-124-2, hsa-mir-1258, hsa-mir-3944, hsa-mir-609, hsa-mir-933, hsa-mir-5581, hsa-mir-5009, hsa-mir-6778, hsa-mir-3180-2, hsa-mir-6876, hsa-mir-4799, hsa-mir-3197,
hsa-mir-7844, hsa-mir-2277, hsa-mir-6124, hsa-mir-1302-9, hsa-mir-653, hsa-mir-598, hsa-mir-1302-2, hsa-mir-6841, hsa-mir-621, hsa-mir-3085, hsa-mir-6742, hsa-mir-943, hsa-mir-6811, hsa-mir-4698, hsa-mir-3662, hsa-mir-6859-1, hsa-mir-3613, hsa-mir-4786, hsa-mir-34b, hsa-mir-5586, hsa-mir-378e, hsa-mir-3675, hsa-mir-6511a-1, hsa-mir-1271, hsa-mir-149,
hsa-mir-940, hsa-mir-548v, hsa-mir-488, hsa-mir-26a-1, hsa-mir-9986, hsa-mir-6788, hsa-mir-101-2, hsa-mir-3120, hsa-mir-15a, hsa-mir-6514, hsa-mir-3166, hsa-mir-34a, hsa-mir-185, hsa-mir-5690, hsa-mir-7853, hsa-mir-548as, hsa-mir-6865, hsa-mir-544b, hsa-mir-6828, hsa-mir-6837, hsa-mir-1322, hsa-mir-1252, hsa-mir-4644, hsa-mir-4760, hsa-mir-4308,
hsa-mir-6881, hsa-mir-3941, hsa-mir-6806, hsa-mir-6859-3, hsa-mir-3677, hsa-mir-7706, hsa-mir-5094, hsa-mir-4458, hsa-mir-6842, hsa-mir-7111, hsa-mir-3649, hsa-mir-1302-10, hsa-mir-6125, hsa-mir-12133, hsa-mir-4730, hsa-mir-4721, hsa-mir-16-1, hsa-mir-4477b, hsa-mir-6770-1, hsa-mir-4720, hsa-mir-3192, hsa-mir-6512, hsa-mir-4467, hsa-mir-6797, hsa-mir-2276,
hsa-mir-4434, hsa-mir-1294, hsa-mir-3614, hsa-mir-6767, hsa-mir-6855, hsa-mir-7843, hsa-mir-5090, hsa-mir-1233-1, hsa-mir-3134, hsa-mir-4317, hsa-mir-3714, hsa-mir-5696, hsa-mir-605, hsa-mir-9983, hsa-mir-339, hsa-mir-23b, hsa-mir-31, hsa-mir-663a, hsa-mir-2682, hsa-mir-378a, hsa-mir-1302-11, hsa-mir-1296, hsa-mir-3155a, hsa-mir-7152, hsa-mir-489,
hsa-mir-4633, hsa-mir-6831, hsa-mir-577, hsa-mir-3616, hsa-mir-3140, hsa-mir-4696, hsa-mir-137, hsa-mir-6746, hsa-mir-4499, hsa-mir-7109, hsa-mir-128-2, hsa-mir-887
